NFXL1 (nuclear transcription factor, X-box binding like 1)
Homo sapiens, ChEA3, GTEx co-expression library

Content: the 300 genes whose expression follows the factor's most closely across GTEx samples

Co-expressed genes (300):
POLH, SNAPC1, ACTR8, POLR3C, SLC38A9, DNAJC14, STXBP5, RSPRY1, ERI1, ADAT1, GCC1, INTS6, CSTF1, IGF2BP1, FIP1L1, C3orf38, TRAM1, ESCO1, LINC00452, TBCCD1, PMS2CL, ZNF264, R3HCC1L, TMF1, ATF7IP,
C4orf46, FBXL20, CDK12, LSM12, CCNK, EXOSC9, CNOT10, USP32, VCF1, USP37, IGF2BP2, KLHL36, FAM114A2, CPSF3, CSNK1G1, HEATR1, NECTIN3, ASCC3, GPANK1, NFYA, GTF2H1, INTS7, UBE2R2, RBM15, ZNF526,
EXOSC3, SRBD1, ANKRD61, UIMC1, SRPK1, RHBDD1, DGCR11, PRKDC, ZDHHC20, ALG1, MORC2, CENPL, SAAL1, TOR1B, RFT1, RFWD3, REST, MED1, CTR9, POLR1B, NUP98, NR2C2, PTGER2, MSL3B, WAPL,
SUPT20H, KPNB1, ASXL2, PATL1, SMCR8, TAF5, DCAF13, VIRMA, HARBI1, PDCD11, EPG5, DR1, GTF2H2C, DCAF10, POC1A, KIF27, SETDB1, LRR1, CBX8, KIF18A, MOCS3, NUP58, RUVBL1, DUSP10, FANCA,
RNF2, NUDT1, FBXO22, ELL, JRKL, SNW1, TRMT5, TIPRL, THUMPD3, GMEB1, ARFGEF1, TDP1, ZNF654, SWINGN, OSER1, MGAT2, RNF111, ARID3B, HAUS6, NUP50, KIAA0586, BRIP1, NBPF3, TMEM39A, SHQ1,
CEP135, DARS1-AS1, POLD3, BMP2K, FAAP24, TRAM2, TUT7, METTL23, ZKSCAN4, IGF2BP3, UBN1, ZNF281, UGGT1, ZNF570, N4BP2, FAM53C, CDCA2, POLR2D, ZNF200, DERL2, SCAF11, H2AC11, TACC3, FNIP1, METTL13,
TIPIN, PGBD4, HAPSTR1, DUS2, MDM2, SPTY2D1, DHX34, ARID3A, AQR, KDM5A, ZNF669, RPP38, BRCA2, SLC15A4, ZWILCH, RALY-AS1, LMAN2, FIRRM, RCC1, GEMIN6, GATC, PIP5K1A, CHEK1, IGF2R, RAD51,
CLP1, MME, SUV39H2, DBF4, TTI2, PRIM1, ZPR1, GLE1, ERLIN1, GOLGA5, LYAR, LINC01465, ATRIP, CHIC2, TRIP12, INTS6-AS1, GNL3L, YIPF5, TMEM185B, TAF1B, NCSTN, MMS22L, FBXL13, SRP72, TOP3A,
RNF214, MYNN, PIAS1, HAUS8, SENP1, ZNF20, RNASEH2A, LINC01787, NOL10, AUNIP, RBM7, CDC42EP3, TNPO1, DIAPH3, ACTL6A, LINC01204, SEC24D, DIRC1, CDC45, MKRN2, CDCA7L, SMARCAL1, TOPORS, STK4-DT, OPN3,
IKBIP, TP53RK, STT3A, ZNF597, NCAPG2, COPB1, C18orf54, SLC30A6, PRPF4, PRMT2IP, CYP20A1, LINC00449, CKS2, SMG8, NGLY1, RNFT1, ZMYM5, LIG3, SGO2, TRIP13, IFT56, CDC25C, CCNB2, TPP2, GMPS,
TAF12, MRGBP, DKK1, ZNF215, MIS18A, EXOSC4, BRIX1, SEC23IP, CDC25A, WRAP53, S1PR2, BAX, KNL1, PYROXD1, CAPRIN1, LNCTAM34A, PMM2, LINC00703, BRCA1, ITPRIPL1, TTK, MTX1, GPHRB, GART, STT3B,
SRP54, SAMTOR, WDR53, MTF1, NUTM2B-AS1, UTP18, LINC02015, YTHDF3, TLK2, TPR, INTS8, NUP62, FANCB, CEP63, TOPBP1, DDIAS, ULBP1, YME1L1, PMS1, SNIP1, FANCI, SWT1, ULBP3, RPL26L1, RNF40
